Organism: Homo sapiens
Source: Gene Ontology annotations
Aspect: biological process
Evidence codes: IDA direct assay; IEA electronic annotation

Genes annotated directly (2):
- GBA1 (glucosylceramidase beta 1): involved in, IEA
- GBA3 (glucosylceramidase beta 3 (gene/pseudogene)): involved in, IDA PMID:11784319

GO term: beta-glucoside catabolic process
The chemical reactions and pathways resulting in the breakdown of beta-glucoside.
Identifier: GO:1901805
Synonyms: beta-glucoside breakdown; beta-glucoside catabolism; beta-glucoside degradation
Parent terms: is a glycoside catabolic process
